Organism: Homo sapiens
Source: Enrichr library PFOCR Pathways 2023
Set type: genes read from a pathway figure of a published paper
Resource: https://pfocr.wikipathways.org/

Genes (17):
SMO ZEB2 HIF1A SNAI3 TRAF6 PTCH1 SHH SNAI2 TWIST1 CDH1 ILK GLI1 GSK3B TWIST2 SNAI1 CDH2 ZEB1

Gene set: PMC4834358 F1
Study: PMC4834358
